Organism: Caenorhabditis elegans
Source: WormEnrichr library GO Biological Process AutoRIF Predicted zscore
Set type: genes predicted for the term from their co-expression with genes already linked to it

Genes (200):
dat-1, tom-1, hlh-30, acy-1, gar-2, mfsd-6, ncx-4, sem-4, gpa-3, nca-2, mca-2, tag-180, unc-17, egl-2, lec-3, vha-5, ptl-1, ptr-12, gyg-1, myo-1, sipa-1, seb-3, lim-9, tbc-16, Y47A7.2,
lgc-46, fkh-9, zyx-1, unc-103, pll-1, pitp-1, unc-79, ZK265.7, jph-1, ceh-18, T12A7.2, F54G2.1, unc-10, nep-11, lin-14, nac-3, ncx-2, gar-1, dyc-1, unc-49, nrx-1, npr-2, nfki-1, twk-8, H01G02.3,
rpy-1, pkc-2, aex-3, unc-58, H10E21.5, kin-36, frm-3, snt-1, DH11.5, sup-1, dmsr-1, ckr-2, ifp-1, unc-9, plc-1, rgs-6, unc-104, gap-1, egl-19, pde-4, tmc-1, nhr-19, abts-3, F20D6.8, pghm-1,
mgl-2, arrd-17, rhgf-1, H35B03.1, nhr-1, amt-3, unc-77, kcnl-1, W05H12.1, snf-11, nrsn-1, ZC412.3, K09E9.4, myo-6, unc-1, unc-41, clip-1, rbf-1, nlp-8, ckr-1, kvs-5, nlg-1, ZC455.1, F49E2.5, T10B10.4,
hda-4, glb-6, gbb-1, unc-36, myo-2, kin-1, nep-2, egl-8, clh-2, xbx-5, madf-9, ida-1, saeg-1, mpz-1, gar-3, lgc-50, camt-1, mec-2, lgc-39, dop-5, unc-2, nep-21, faah-1, klu-1, sta-1,
unc-7, tnt-4, cah-6, npr-3, tpa-1, trp-1, F07H5.4, inx-1, F21D12.3, F32B5.7, F49E2.2, qui-1, kcc-2, rga-6, pde-1, ZC581.9, sue-1, olrn-1, tax-6, kola-1, trp-2, T28D6.5, cdka-1, mec-1, snt-4,
dgk-1, aat-5, dmsr-7, F13B6.3, dgk-5, shl-1, unc-13, pat-12, trk-1, unc-96, nkb-3, aex-6, C44C10.9, flp-16, K05F1.6, feh-1, T13H5.1, pdfr-1, F14B6.2, cpna-5, zzz-1, ccb-1, glb-24, kin-2, eat-4,
cpna-4, dlk-1, nep-26, unc-18, dop-1, avr-14, ilcr-1, nhr-157, gpa-7, ifc-1, hif-1, rab-3, pqn-62, T21B6.3, unc-64, unc-80, nanp-1, glr-5, ncs-2, twk-17, cal-4, kin-29, odr-3, nssp-70, unc-43

Set: primary alcohol metabolic process (GO:0034308)
